Organism: Mus musculus
Source: Gene Ontology annotations
Aspect: biological process
Evidence codes: IMP mutant phenotype

Genes annotated directly (1):
- Fcgr2b (Fc receptor, IgG, low affinity IIb): acts upstream of or within, IMP PMID:8552190

GO term: negative regulation of type I hypersensitivity
Any process that stops, prevents, or reduces the rate of type I hypersensitivity, a type of inflammatory response.
Identifier: GO:0001811
Synonyms: down regulation of type I hypersensitivity; down-regulation of type I hypersensitivity; downregulation of type I hypersensitivity
Parent terms: is a regulation of type I hypersensitivity; is a negative regulation of hypersensitivity; is a negative regulation of immunoglobulin mediated immune response
Regulates: negatively regulates type I hypersensitivity
